Curated gene-disease associations, Comparative Toxicogenomics Database
Organism: Homo sapiens

DYSKERATOSIS CONGENITA, AUTOSOMAL DOMINANT 6: ACD (OMIM 616553)
DYSKERATOSIS CONGENITA, AUTOSOMAL RECESSIVE 2: NHP2 (OMIM 613987)
DYSKERATOSIS CONGENITA, AUTOSOMAL RECESSIVE 3: WRAP53 (OMIM 613988)
DYSKERATOSIS CONGENITA, AUTOSOMAL RECESSIVE 5: RTEL1 (OMIM 615190)
DYSKERATOSIS CONGENITA, AUTOSOMAL RECESSIVE 6: PARN (OMIM 616353)
DYSKINESIA, LIMB AND OROFACIAL, INFANTILE-ONSET: PDE10A (OMIM 616921)
DYSTONIA, CHILDHOOD-ONSET, WITH OPTIC ATROPHY AND BASAL GANGLIA ABNORMALITIES: MECR (OMIM 617282)
Dandy-Walker Syndrome: FOXC1 (PMID 19668217)
Darier Disease: ATP2A2 (PMID 16733453, 20338123)
De Sanctis-Cacchione syndrome: ERCC6 (PMID 10767341)
Deafness enamel hypoplasia nail defects: PEX1 (OMIM 234580); PEX6 (OMIM 616617)
Deafness, Aminoglycoside-Induced: TRMU (OMIM 580000)
Deafness, Autosomal Dominant 1: DIAPH1 (OMIM 124900)
Deafness, Autosomal Dominant 10: EYA4 (OMIM 601316)
Deafness, Autosomal Dominant 11: MYO7A (OMIM 601317)
Deafness, Autosomal Dominant 12: TECTA (OMIM 601543)
Deafness, Autosomal Dominant 13: COL11A2 (OMIM 601868)
Deafness, Autosomal Dominant 20: ACTG1 (OMIM 604717)
Deafness, Autosomal Dominant 21: RIPOR2 (OMIM 607017)
Deafness, Autosomal Dominant 23: SIX1 (OMIM 605192)
Deafness, Autosomal Dominant 25: SLC17A8 (OMIM 605583)
Deafness, Autosomal Dominant 28: GRHL2 (OMIM 608641)
Deafness, Autosomal Dominant 2A: KCNQ4 (OMIM 600101)
Deafness, Autosomal Dominant 2B: GJB3 (OMIM 612644)
Deafness, Autosomal Dominant 36: TMC1 (OMIM 606705)
Deafness, Autosomal Dominant 39, with Dentinogenesis Imperfecta 1: DSPP (OMIM 605594)
Deafness, Autosomal Dominant 3A: GJB2 (OMIM 601544)
Deafness, Autosomal Dominant 3B: GJB6 (OMIM 612643)
Deafness, Autosomal Dominant 41: P2RX2 (OMIM 608224)
Deafness, Autosomal Dominant 44: CCDC50 (OMIM 607453)
Deafness, Autosomal Dominant 48: MYO1A (OMIM 607841)
Deafness, Autosomal Dominant 5: GSDME (OMIM 600994)
Deafness, Autosomal Dominant 6: WFS1 (OMIM 600965)
Deafness, Autosomal Dominant 7: LMX1A (OMIM 601412)
Deafness, Autosomal Dominant 9: COCH (OMIM 601369)
Deafness, Autosomal Recessive 12: CDH23 (OMIM 601386)
Deafness, Autosomal Recessive 15: GIPC3 (PMID 21326233)
Deafness, Autosomal Recessive 16: STRC (OMIM 603720)
Deafness, Autosomal Recessive 1A: GJB2 (OMIM 220290); GJB3 (OMIM 220290); GJB6 (OMIM 220290)
Deafness, Autosomal Recessive 1b: GJB6 (OMIM 612645)
